Organism: Macaca mulatta
Source: Gene Ontology annotations
Aspect: molecular function
Evidence codes: IBA biological aspect of ancestor; IEA electronic annotation

Genes annotated directly (4):
- NAT2: enables, IEA
- SAT1 (spermidine/spermine N1-acetyltransferase 1): enables, IEA; IBA
- SAT2 (spermidine/spermine N1-acetyltransferase family member 2): enables, IEA
- SATL1 (spermidine/spermine N1-acetyl transferase like 1): enables, IBA; IEA

GO term: diamine N-acetyltransferase activity
Catalysis of the reaction: an alkane-alpha,omega-diamine + acetyl-CoA = an N-acetylalkane-alpha,omega-diamine + CoA + H+.
Identifier: GO:0004145
Synonyms: diamine acetyltransferase activity
Parent terms: is a N-acetyltransferase activity
